Organism: Arabidopsis thaliana
Source: Gene Ontology annotations
Aspect: molecular function
Evidence codes: IBA biological aspect of ancestor; IDA direct assay; IEA electronic annotation; IPI physical interaction

Genes annotated directly (7):
- GRF11 (general regulatory factor 11): enables, IDA PMID:15821287
- MINE1 (homologue of bacterial MinE 1): enables, IPI with MIND PMID:16014621
- PUX1 (plant UBX domain-containing protein 1): enables, IPI with CDC48 PMID:15498773; IPI with CDC48 PMID:17190830; IEA
- PUX3 (UBA/UBX domain protein): enables, IEA
- PUX4 (plant UBX domain containing protein 4): enables, IPI with CDC48 PMID:17190830; IEA
- PUX5 (serine/threonine protein phosphatase 2A 55 kDa regulatory subunit B prime gamma): enables, IPI with CDC48 PMID:17190830; IEA
- TOC132 (multimeric translocon complex in the outer envelope membrane 132): enables, IPI with PDE334 PMID:24736607

Genes annotated directly: enables, IBA (13):
- clpP (ATP-dependent Clp protease proteolytic subunit)
- CLPP6 (CLP protease proteolytic subunit 6)
- AT1G09130 (ATP-dependent caseinolytic (Clp) protease/crotonase family protein)
- CLP2 (CLP protease proteolytic subunit 2)
- VHA-A3
- CLPP3 (CLP protease proteolytic subunit 3)
- CLPP5 (nuclear encoded CLP protease 5)
- VHA-A2
- CLPR4 (CLP protease R subunit 4)
- VHA-A1
- CLPP4 (CLP protease P4)
- CLPR1 (CLP protease proteolytic subunit 1)
- NCLPP7 (nuclear-encoded CLP protease P7)

GO term: ATPase binding
Binding to an ATPase, any enzyme that catalyzes the hydrolysis of ATP.
Identifier: GO:0051117
Parent terms: is a enzyme binding
